Organism: Homo sapiens
Source: Enrichr library GeDiPNet 2023
Set type: genes associated with a disease
Resource: http://gedipnet.bicnirrh.res.in/

Genes (601):
ABCA12 ABCA3 ABCA4 ABHD12 ACTB ADAMTS10 ADAMTSL4 ADGRV1 AGA AGBL5 AGK AHI1 AHR AIPL1 AIRE AKR1B1 AKT1 ALDH18A1 ALDH3A1 ALDH6A1 ALDOB ALG2 ALG8 ALMS1 ALX1
ALX3 AMER1 ANO10 APC ARHGAP31 ARHGEF18 ARID1A ARID1B ARID2 ARL2BP ARL3 ARL6 ARSG ARSL ARVCF ATAD3A ATM ATOH7 ATP2B1 ATP6V1A ATP6V1B2 ATP8A2 B3GALNT2 B3GLCT B4GALNT1
B4GAT1 B9D1 B9D2 BAP1 BAZ1B BBIP1 BBS1 BBS2 BCOR BCS1L BDNF BEST1 BFSP1 BFSP2 BFSP2-AS1 BLTP1 BMP4 BPTF BRCA1 BRCA2 BRIP1 BTNL2 BUB1 BUB1B BUB3
C4A CA4 CA8 CASK CBS CC2D2A CCDC28B CCR1 CDH23 CDHR1 CENPF CEP164 CEP290 CEP55 CEP57 CEP78 CERKL CFAP410 CFAP418 CHMP4B CHRDL1 CIB2 CLIP2 CLN3 CLPB
CLRN1 CNBP CNGA1 CNGB1 CNGB3 COG4 COL11A1 COL18A1 COL2A1 COL4A1 COL4A3 COL4A4 COL5A1 COL7A1 COL9A1 COL9A2 COL9A3 COMT COX7B CPAMD8 CPT2 CRB1 CREBBP CRPPA CRX
CRYAA CRYAB CRYBA1 CRYBA2 CRYBA4 CRYBB1 CRYBB2 CRYBB3 CRYGB CRYGC CRYGD CRYGS CSPP1 CTC1 CTDP1 CTNNB1 CYP27A1 CYP7B1 CYSLTR2 DACT1 DAG1 DDB2 DGUOK DHCR7 DHDDS
DHX38 DKC1 DLL4 DMPK DNM1L DNMBP DNMT1 DOCK6 DPAGT1 DPF2 DSG4 DYNC1H1 DYNC2H1 DYNC2I1 DYNC2I2 EBP EED ELN ELP4 EOGT EP300 EPG5 EPHA2 ERAP1 ERCC1
ERCC2 ERCC3 ERCC4 ERCC5 ERCC6 ERCC8 ESCO2 EYS FAM161A FANCA FANCB FANCC FANCD2 FANCE FANCF FANCG FANCI FANCL FANCM FAR1 FAS FBN1 FGF3 FGF5 FH
FIG4 FKRP FKTN FLI1 FLNA FLNB FLVCR1 FOXC1 FOXC2 FOXE3 FSCN2 FTL FYCO1 GABRD GALK1 GALT GBA2 GCM2 GCNT2 GDF6 GEMIN4 GFER GJA1 GJA3 GJA8
GJB3 GJB4 GJB6 GLA GMPPB GNA11 GNAQ GNAS GNPAT GP1BB GSN GTF2H5 GTF2I GTF2IRD1 GUCA1B GUCY2D HARS1 HBB HCCS HDAC8 HGSNAT HIRA HLA-A HLA-B HLA-DRB1
HMX1 HNRNPA1 HNRNPA2B1 HNRNPDL HSF4 HSPG2 HTRA2 IARS2 IDH3A IDH3B IFT140 IFT172 IFT54 IFT80 IFT88 IKBKG IL10 IL12A IL12A-AS1 IL23R IMPDH1 IMPG2 INPP5E INPP5K INTS1
INVS IQCB1 JAG1 JAM3 JMJD1C KCNAB2 KCNH1 KCNJ13 KCTD1 KDSR KIAA1549 KIF11 KIZ KLHL7 KLLN KLRC4 KMT2A KRT16 KRT17 KRT25 KRT6A KRT6B KRT71 KRT74 KRT81
KRT83 KRT86 LARGE1 LCA5 LEMD2 LIG4 LIM2 LIMK1 LIPH LMNA LMX1B LONP1 LOXL1 LOXL3 LPAR6 LRAT LRP4 LRP5 LSS LTBP2 MAB21L2 MAD2L2 MAF MAK MED25
MEFV MERTK MIP MIR221 MKS1 MMP1 MT-CO1 MT-CO2 MT-CO3 MT-ND1 MT-ND4 MT-ND5 MT-ND6 MT-TE MT-TF MT-TH MT-TK MT-TL1 MT-TQ MT-TS1 MT-TS2 MT-TW MVK MYH9 MYO7A
NAA10 NACC1 NAGA NDP NDRG2 NDUFB11 NEK2 NEK9 NEU1 NF2 NHP2 NHS NIPBL NMNAT1 NOD2 NOP10 NOTCH1 NOTCH2 NPHP1 NPHP3 NPHP4 NR2E3 NRL NSUN2 OCRL
OFD1 OPA1 OPA3 OTX2 P3H2 PAH PALB2 PANK4 PARN PAX6 PCARE PCDH15 PCYT1A PDE6A PDE6B PDE6G PDZD7 PEX1 PEX10 PEX11B PEX12 PEX13 PEX14 PEX16 PEX19
PEX2 PEX26 PEX3 PEX5 PEX6 PEX7 PHF6 PHGDH PHYH PIK3CA PIK3R1 PISD PITX2 PITX3 PLK4 PLOD3 PMM2 PMPCA PNPLA6 PNPT1 POLG POLG2 POLR1C POLR1D POLR3A
POMGNT1 POMGNT2 POMK POMT1 POMT2 PQBP1 PRCD PRDM16 PROM1 PRPF3 PRPF31 PRPF4 PRPF6 PRPF8 PRPH2 PSAT1 PTCH1 PTCH2 PTEN PTH PTH1R PTPN22 RAB18 RAB3GAP1 RAB3GAP2
RAD21 RAD51 RAD51C RB1 RBP3 RBPJ RD3 RDH12 RECQL4 REEP6 RERE RFC2 RFWD3 RGR RHO RLBP1 RNF13 ROM1 RP1 RP2 RP9 RPE65 RPGR RPGRIP1 RPGRIP1L
RPS6KA3 RREB1 RRM2B RS1 RSPO2 RTEL1 RXYLT1 SAG SALL1 SALL4 SC5D SCAPER SDCCAG8 SDHB SDHC SDHD SEC23B SEC24C SEMA4A SETD5 SF3B1 SHROOM4 SIL1 SIPA1L3 SIX6
SKI SLC16A12 SLC19A1 SLC25A13 SLC25A4 SLC2A1 SLC33A1 SLC40A1 SLC4A4 SLC7A14 SLX4 SMAD4 SMARCA4 SMARCB1 SMARCC2 SMARCE1 SMC1A SMC3 SMCHD1 SNRNP200 SOX11 SOX4 SPATA7 SRD5A3 STAT4
STX16 SUFU SUMF1 TBC1D20 TBC1D24 TBL2 TBR1 TBX1 TCOF1 TCTN2 TDRD7 TERC TERT TFAP2A TGFBI TINF2 TKFC TLR4 TMEM107 TMEM216 TMEM231 TMEM67 TONSL TOPORS TRAPPC11
TRIM44 TRIP13 TRPV4 TTC8 TUB TUBB2B TUBGCP6 TULP1 TWNK UBA5 UBAC2 UBE2T UFD1 UNC45B USB1 USH1C USH1G USH2A USP45 USP8 USP9X VAC14 VCAN VCP VHL
VIM VIM-AS1 VLDLR VPS13A VSX2 WDPCP WDR19 WDR35 WDR73 WDR81 WFS1 WHRN WNT3 WRAP53 WRN WT1 XPA XPC XRCC2 XYLT2 YAP1 ZBTB20 ZEB2 ZNF335 ZNF408
ZNF513

Gene set: Cataract
